p38 signaling mediated by MAPKAP kinases
Homo sapiens, Harmonizome dataset PID Pathways

Link: http://public.ndexbio.org/#/network/9d980dbc-6194-11e5-8ac5-06603eb7f303
Set type: pathway
Association: protein-pathway associations from curated pathways
Measurement: association by literature curation

Genes (21):
RAF1 SRF CDC25B LSP1 YWHAG SFN MAPK14 TH TSC2 MAPKAPK3 MAPK11 YWHAH ETV1 YWHAQ MAPKAPK2 YWHAB YWHAZ CREB1 YWHAE HSPB1 TCF3
